Organism: Homo sapiens
Source: Harmonizome dataset GeneRIF Biological Term Annotations
Set type: biological term
Association: gene-biological term associations from literature-supported statements describing functions of genes
Measurement: association by literature curation

Genes (25):
- ANXA5 (annexin A5)
- CASP8 (caspase 8)
- EGFR (epidermal growth factor receptor)
- ERBB2 (erb-b2 receptor tyrosine kinase 2)
- ESPL1 (extra spindle pole bodies like 1, separase)
- FAS (Fas cell surface death receptor)
- FASLG (Fas ligand)
- GSTM1 (glutathione S-transferase mu 1)
- GSTT1 (glutathione S-transferase theta 1)
- HSPA4 (heat shock protein family A (Hsp70) member 4)
- HSPB1 (heat shock protein family B (small) member 1)
- ICAM1 (intercellular adhesion molecule 1)
- IL6 (interleukin 6)
- KRAS (KRas proto-oncogene, GTPase)
- MBL2 (mannose binding lectin 2)
- MIR149 (microRNA 149)
- MUC5B (mucin 5B, oligomeric mucus/gel-forming)
- NLRP3 (NLR family pyrin domain containing 3)
- PTTG1 (PTTG1 regulator of sister chromatid separation, securin)
- RIOX2 (ribosomal oxygenase 2)
- SFTPA1 (surfactant protein A1)
- SMAD4 (SMAD family member 4)
- SMC3 (structural maintenance of chromosomes 3)
- TNF (tumor necrosis factor)
- VEGFA (vascular endothelial growth factor A)

Gene list: coal
